Organism: Homo sapiens
Source: Harmonizome
Gene-phenotype associations extracted from published GWAS by automated text-mining

## Leukemia, Lymphocytic
Genes: ABCB1, MTHFR

## Erythema Multiforme
A skin disease that is a type of allergic reaction located_in skin, which occurs in response to medications, infections, or illness. (Human Disease Ontology, DOID_0050185)
Genes: TLR9

## Joint Instability
Genes: TBX4, TNXB

## Focal Nodular Hyperplasia
Genes: CYP1A1

## Hemoglobin C Disease
Genes: HBB

## Leukemia, Plasma Cell
Genes: PPP2R2A, TP53

## Asymptomatic Infections
Genes: MICB

## Hearing Loss, Functional
Genes: GSTM1, GSTM3, GSTP1, GSTT1

## Myxedema
OMIM mapping confirmed by DO. [SN]. (Human Disease Ontology, DOID_11634)
Genes: C4A, CRB1, CTLA4

## Focal Epithelial Hyperplasia
A viral infectious disease that results_in infection located_in mouth, has_material_basis_in human papillomavirus (types 13 or 32), has_symptom papules or nodules in the oral cavity. (Human Disease Ontology, DOID_5362)
Genes: HLA-DRB1

## Herpes Labialis
Genes: APOE, C21orf91, TLR3

## Lower Extremity Deformities, Congenital
Genes: FOXE1, IRF6, MNX1, TFAP2A, TGFB3

## Pick Disease of the Brain
Genes: APOE, BDNF, CHRFAM7A, MAPT

## Leukemia, B-Cell
Genes: BRAF, DOK2, FPGS, HLA-DOA, TRIM27

## Paired-Associate Learning
Genes: APOE, SLC6A4

## Enteritis
Genes: HLA-B, HLA-DQB1, HLA-DRB4, TGFB1

## Haemophilus Infections
Genes: FCGR2A, TLR2, TLR4

## Lung Injury
Genes: MYLK

## Ear Diseases
Genes: EIF3A

## Prostatic Diseases
Genes: AR

## Factor V Deficiency
OMIM mapping confirmed by DO. [SN]. (Human Disease Ontology, DOID_2216)
Genes: F2, F5, LMAN1, MCFD2

## Headache Disorders, Primary
Genes: SCN1A

## Volition
Genes: SLC6A4

## Arrhythmia, Sinus
Genes: SLC6A4

## Postthrombotic Syndrome
A venous insufficiency that is characterized by aching pain, heaviness, swelling, cramps, itching, or tingling in the affected limb and is a chronic complication of deep venous thrombosis. (Human Disease Ontology, DOID_2364)
Genes: F2, F5, SERPINE1

## Paraparesis, Spastic
Genes: SPG7

## Protein Deficiency
Genes: F2, F5

## Hearing Loss, Unilateral
Genes: FOXI1, GJB2, KCNJ10, SLC26A4

## Leukemia, Nonlymphocytic, Acute
Genes: HLA-B, NPM1

## Factor XII Deficiency
OMIM mapping confirmed by DO. [SN]. (Human Disease Ontology, DOID_2231)
Genes: F12


Collection: HuGE Navigator Gene-Phenotype Associations
